# B cell receptor signaling pathway

Organism: Rattus norvegicus
Source: miEAA, KEGG mature

microRNAs (13):
rno-miR-542-3p, rno-miR-21-5p, rno-miR-499-5p, rno-miR-9a-5p, rno-miR-29a-3p, rno-miR-19b-3p, rno-let-7a-5p, rno-miR-146a-5p, rno-miR-30c-1-3p, rno-miR-124-3p, rno-miR-290, rno-miR-384-5p, rno-miR-199a-5p
